Organism: Homo sapiens
Source: Harmonizome dataset Biocarta Pathways
Set type: pathway
Association: protein-pathway associations from curated pathways
Measurement: association by literature curation

Genes (13):
- CAMK2B (calcium/calmodulin dependent protein kinase II beta)
- CDKN1A (cyclin dependent kinase inhibitor 1A)
- GNAQ (G protein subunit alpha q)
- MARCKS (myristoylated alanine rich protein kinase C substrate)
- NFATC1 (nuclear factor of activated T cells 1)
- PLCG1 (phospholipase C gamma 1)
- PPP3CA (protein phosphatase 3 catalytic subunit alpha)
- PPP3CB (protein phosphatase 3 catalytic subunit beta)
- PPP3CC (protein phosphatase 3 catalytic subunit gamma)
- PRKCA (protein kinase C alpha)
- PRKCB (protein kinase C beta)
- SP1 (Sp1 transcription factor)
- SP3 (Sp3 transcription factor)

Gene list: effects of calcineurin in keratinocyte differentiation
Link: http://cgap.nci.nih.gov/Pathways/BioCarta/h_calcineurinPathway
